# small mitral valve

Organism: Mus musculus
Source: Mouse Genome Informatics, Mammalian Phenotype annotations of single-gene genotypes

a decrease in the total area occupied by the mitral valve

Genes whose perturbation gives this phenotype (1):
- b2b1709Clo: b2b1709Clo/b2b1709Clo

Further genes annotated to more specific terms (3):
b2b1432Clo, b2b464Clo, b2b635Clo

Identifier: MP:0031522
Synonyms: decreased bicuspid valve size; decreased left atrioventricular valve size; decreased left AV valve size; decreased mitral valve size; small bicuspid valve; small left atrioventricular valve
Parent terms: is a abnormal mitral valve morphology; is a small atrioventricular valve
Child terms with annotated genes: mitral valve hypoplasia (4)
